# abnormal microtubule cytoskeleton

Organism: Schizosaccharomyces pombe
Source: PomBase single-locus phenotype annotations
Further genes annotated only to more specific terms: 342

A physical cellular phenotype in which the amount, distribution, or morphology of all or part of the microtubule cytoskeleton is abnormal.

Genes whose perturbation gives this phenotype (16):
- alg6 (glucosyltransferase Alg6): alg6delta (deletion, microscopy) PMID:23697806
- bst1 (GPI inositol deacylase): bst1delta (deletion, microscopy) PMID:23697806
- cph1 (Clr6 histone deacetylase-associated PHD protein-1 Cph1): cph1delta (deletion, microscopy) PMID:23697806
- erd1 (EXS domain-containing protein): erd1delta (deletion, microscopy) PMID:23697806
- iec1 (Ino80 complex subunit Iec1): iec1delta (deletion, microscopy) PMID:23697806
- kap111 (karyopherin Kap111): kap111delta (deletion, microscopy) PMID:23697806
- lac1 (sphingosine N-acyltransferase Lac1): lac1delta (deletion, microscopy) PMID:23697806
- meu29 (protein meu29): meu29delta (deletion, microscopy) PMID:23697806
- mga2 (IPT/TIG ankyrin repeat-containing transcription regulator): mga2delta (deletion, microscopy) PMID:23697806
- nop52 (Nop52 family nucleolar protein): nop52delta (deletion, microscopy) PMID:23697806
- rpl3001 (60S ribosomal protein eL30): rpl3001delta (deletion, microscopy) PMID:23697806
- rpl3202 (60S ribosomal protein eL32): rpl3202delta (deletion, microscopy) PMID:23697806
- swr1 (Swr1 complex histone chaperone module subunit, SNF2 family ATP-dependent chromatin remodeller Swr1): swr1delta (deletion, microscopy) PMID:23697806
- ubr1 (N-end-recognizing protein, UBR ubiquitin-protein ligase E3 Ubr1): ubr1delta (deletion, microscopy) PMID:23697806
- vps71 (Swr1 complex histone chaperone module subunit Vps71): vps71delta (deletion, microscopy) PMID:23697806
- yaf9 (NuA4 and Swr1 complex YEATS family subunit Yaf9): yaf9delta (deletion, microscopy) PMID:23697806

Identifier: FYPO:0002399
Synonyms: abnormal microtubule cytoskeleton physical object quality
Parent terms: is a abnormal cytoskeleton
Child terms with annotated genes: abnormal spindle (105); abnormal microtubule cytoskeleton morphology (248); abnormal microtubule cytoskeleton during vegetative growth (113); interphase microtubules present in increased numbers (1); abnormal microtubule bundle (54)
